Pathway: homologous recombination pathway of double-strand break repair
Species: Homo sapiens
Database: Rat Genome Database Pathway Ontology annotations
Description: A specific pathway for repair of double-strand breaks. It is involved in repair of breaks induced by damaging agents or generated during meiotic recombination.
Identifier: PW:0000202
Synonyms: HR pathway of double-strand break repair
Parent terms: is a double-strand DNA repair pathway
Evidence codes: IEA electronic annotation; TAS traceable author statement

Genes annotated directly (16):
- EXO1 (exonuclease 1): TAS PMID:20690856
- BRCA1 (BRCA1 DNA repair associated): TAS PMID:16498454; TAS PMID:24326623
- RAD51C (RAD51 paralog C): TAS PMID:20690856; IEA from KEGG
- XRCC3 (X-ray repair cross complementing 3): TAS PMID:20690856; IEA from KEGG
- MRE11 (MRE11 double strand break repair nuclease): TAS PMID:16498454; TAS PMID:20690856; IEA from KEGG
- DNA2 (DNA replication helicase/nuclease 2): TAS PMID:20690856
- NBN (nibrin): TAS PMID:20690856; IEA from KEGG
- RAD51 (RAD51 recombinase): TAS PMID:20690856; IEA from KEGG
- RAD50 (RAD50 double strand break repair protein): TAS PMID:16498454; TAS PMID:20690856; IEA from KEGG
- RBBP8 (RB binding protein 8, endonuclease): TAS PMID:24326623
- BRCA2 (BRCA2 DNA repair associated): TAS PMID:20690856; IEA from KEGG
- XRCC2 (X-ray repair cross complementing 2): TAS PMID:20690856; IEA from KEGG
- RAD51B (RAD51 paralog B): TAS PMID:20690856
- RAD51D (RAD51 paralog D): TAS PMID:20690856
- BLM (BLM RecQ like helicase): TAS PMID:20690856; IEA from KEGG
- RAD54B (RAD54 homolog B): TAS PMID:20690856; IEA from KEGG

Genes annotated directly: IEA from KEGG (16):
EME1 MUS81 POLD1 POLD2 POLD3 POLD4 RAD52 RAD54L RPA1 RPA2 RPA3 RPA4 SEM1 SSBP1 TOP3A TOP3B
